Disease: hereditary sensory and autonomic neuropathy type 5
Species: Danio rerio
Database: Alliance of Genome Resources disease annotations
Description: A hereditary sensory and autonomic neuropathy characterized by impaired pain and thermal perception in the extremities and selective reduction in small myelinated fibers that has material basis in homozygous mutation in the NGF gene on chromosome 1p13.
Identifier: DOID:0070145
Synonyms: congenital sensory neuropathy with selective loss of small myelinated fibers; hereditary sensory and autonomic neuropathy, type V; hereditary sensory autonomic neuropathy, type 5; HSAN 5; HSAN5; HSAN Type V
Parent terms: is a hereditary sensory and autonomic neuropathy; is a autosomal recessive disease; is a Congenital Pain Insensitivity
Evidence codes: IEA electronic annotation

Associated genes (2):
- ngfb (nerve growth factor b (beta polypeptide)): implicated via orthology, IEA based on NGF (Hsa)
- ngfa (nerve growth factor a (beta polypeptide)): implicated via orthology, IEA based on NGF (Hsa)
